Structure: muscle cell of A1-7 lateral transverse muscle 2
Species: Drosophila melanogaster
Database: Alliance of Genome Resources curated wild-type expression
Description: Any muscle cell (FBbt:00005074) that is part of some A1-7 lateral transverse muscle 2 (FBbt:00058454).
Identifier: FBbt:00000628
Synonyms: A1-7 LT2 cell; A1-7 pet2 cell; muscle cell of A1-7 pleural external transverse 2
Parent terms: is a A1-7 lateral transverse muscle cell; is a muscle cell of lateral transverse muscle 2; part of A1-7 lateral transverse muscle 2
Child terms with annotated genes: muscle cell of abdominal 1 lateral transverse muscle 2 (3); muscle cell of abdominal 2 lateral transverse muscle 2 (3); muscle cell of abdominal 7 lateral transverse muscle 2 (5)

Genes expressed here (4):
- Kr (Kruppel): (embryonic stage 14, immunohistochemistry) PMID:10610031; (embryonic stage 15, immunohistochemistry) PMID:10610031
- ko (knockout): (embryonic stage 16, RNA in situ) PMID:9311990; (embryonic stage 17, RNA in situ) PMID:9311990; 1 more
- bon (bonus): (third instar larval stage, in situ reporter)
- Wnt5 (Wnt oncogene analog 5): (embryonic stage 16, immunohistochemistry) PMID:22403643; (embryonic stage 16, RNA in situ) PMID:22403643

Further genes annotated to more specific terms (5):
- ap (apterous)
- Con (Connectin)
- drl (derailed)
- htl (heartless)
- mtSSB (mitochondrial single stranded DNA-binding protein)
